Set: GOMF_NUCLEOSIDE_TRIPHOSPHATASE_REGULATOR_ACTIVITY
Species: Mus musculus
Database: MSigDB 2026.2.Mm, GO molecular function
Description: nucleoside-triphosphatase regulator activity
Exact source: GO:0060589

Members (451):
1700006A11Rik, Abr, Acap1, Acap2, Acap3, Adap1, Adap2, Adgrb3, Agap1, Agap2, Agap3, Agfg1, Agfg2, Akap13, Als2, Als2cl, Ankrd27, Arap1, Arap2, Arap3, Arfgap1, Arfgap2, Arfgap3, Arfgef1, Arfgef2,
Arfgef3, Arhgap1, Arhgap10, Arhgap11a, Arhgap12, Arhgap15, Arhgap17, Arhgap18, Arhgap19, Arhgap20, Arhgap21, Arhgap22, Arhgap23, Arhgap24, Arhgap25, Arhgap26, Arhgap27, Arhgap28, Arhgap29, Arhgap30, Arhgap31, Arhgap32, Arhgap33, Arhgap35, Arhgap36,
Arhgap39, Arhgap4, Arhgap40, Arhgap42, Arhgap44, Arhgap45, Arhgap5, Arhgap6, Arhgap8, Arhgap9, Arhgdia, Arhgdib, Arhgdig, Arhgef1, Arhgef10, Arhgef10l, Arhgef11, Arhgef12, Arhgef15, Arhgef16, Arhgef17, Arhgef18, Arhgef19, Arhgef2, Arhgef25,
Arhgef26, Arhgef28, Arhgef3, Arhgef33, Arhgef37, Arhgef38, Arhgef39, Arhgef4, Arhgef40, Arhgef5, Arhgef6, Arhgef7, Arhgef9, Arl2bp, Arrb1, Asap1, Asap2, Asap3, Bag1, Bag2, Bag3, Bag4, Bag5, Bcar3, Bcas3,
Bcr, C9orf72, Cavin4, Ccdc88a, Ccdc88c, Ccz1, Cdc42ep2, Chm, Chml, Chn1, Chn2, Chrm4, Cpeb2, Cyth1, Cyth2, Cyth3, Cyth4, Dab2ip, Dennd10, Dennd1a, Dennd1b, Dennd1c, Dennd2a, Dennd2b, Dennd2c,
Dennd2d, Dennd3, Dennd4a, Dennd4b, Dennd4c, Dennd5a, Dennd5b, Dennd6a, Dennd6b, Depdc5, Deptor, Dgki, Dis3, Dlc1, Dnaja3, Dnmbp, Dock1, Dock10, Dock11, Dock2, Dock3, Dock4, Dock5, Dock6, Dock7,
Dock8, Dock9, Ect2, Ect2l, Eef1b2, Eef1d, Egf, Eif2b1, Eif2b2, Eif2b3, Eif2b4, Eif2b5, Eif5, Elmo1, Elmod1, Elmod2, Eps8l1, Eps8l2, Eps8l3, Evi5, Evi5l, Exph5, Farp1, Farp2, Fbxo8,
Fgd1, Fgd2, Fgd3, Fgd4, Fgd5, Fgd6, Flcn, Gapvd1, Garnl3, Gbf1, Gdi1, Gdi2, Gipc1, Git1, Git2, Gm1527, Gmip, Gnaq, Gnb5, Gopc, Gpsm1, Gpsm2, Gpsm3, Grb2, Gripap1,
Grpel1, Grpel2, Grtp1, Hmgcr, Hps1, Hps4, Hspa4, Hspa4l, Hspbp1, Hsph1, Htr2b, Hyou1, Iqgap1, Iqgap2, Iqgap3, Iqsec1, Iqsec2, Iqsec3, Itgb1bp1, Itsn1, Itsn2, Jun, Kalrn, Katnb1, Kndc1,
Krit1, Lamtor1, Lamtor2, Lamtor3, Lamtor4, Lamtor5, Lars1, Lekr1, Llgl1, Llgl2, Lrrk2, Madd, Mcf2, Mcf2l, Mon1a, Mon1b, Mon2, Mtss2, Mycbp2, Myo9a, Myo9b, Nckap1l, Net1, Nf1, Ngb,
Ngef, Nprl2, Nrp1, Nucb1, Nucb2, Obscn, Ocrl, Ophn1, Pcp2, Pde6d, Pdgfrb, Pelo, Pfn1, Plcb1, Plcd4, Plce1, Plcg1, Plekhg1, Plekhg2, Plekhg3, Plekhg4, Plekhg5, Plekhg6, Preb, Prex1,
Prex2, Prr5, Psd, Psd2, Psd3, Psd4, Rab3gap1, Rab3gap2, Rab3il1, Rab3ip, Rabep1, Rabep2, Rabgap1, Rabgap1l, Rabgef1, Rabif, Racgap1, Ralbp1, Ralgapa1, Ralgapa2, Ralgapb, Ralgds, Ralgps1, Ralgps2, Ranbp10,
Rangap1, Rangrf, Rap1a, Rap1gap, Rap1gap2, Rap1gds1, Rapgef1, Rapgef2, Rapgef3, Rapgef4, Rapgef5, Rapgef6, Rapgefl1, Rasa1, Rasa2, Rasa3, Rasa4, Rasal1, Rasal2, Rasal3, Rasgef1a, Rasgef1b, Rasgef1c, Rasgrf1, Rasgrf2,
Rasgrp1, Rasgrp2, Rasgrp3, Rasgrp4, Rcc1, Rcc1l, Rgl1, Rgl2, Rgl3, Rgp1, Rgs1, Rgs10, Rgs11, Rgs12, Rgs13, Rgs14, Rgs16, Rgs17, Rgs18, Rgs19, Rgs2, Rgs20, Rgs21, Rgs3, Rgs4,
Rgs5, Rgs6, Rgs7, Rgs8, Rgs9, Ric1, Ric8a, Ric8b, Rin1, Rin2, Rin3, Rinl, Rp2, Rpgr, Rtkn, Sbf1, Sbf2, Sec23a, Sec23b, Sec61b, Sesn2, Sgsm1, Sgsm2, Sgsm3, Sh2d3c,
Sh3bp1, Sh3bp4, Sh3bp5, Sh3bp5l, Sil1, Sipa1, Sipa1l1, Sipa1l2, Sipa1l3, Sirpa, Slc38a9, Slit2, Smap1, Smap2, Smcr8, Sos1, Sos2, Spata13, Srgap1, Srgap2, Srgap3, Stard13, Stard8, Stxbp5, Stxbp5l,
Syde1, Syde2, Syngap1, Tagap, Tbc1d1, Tbc1d10a, Tbc1d10b, Tbc1d10c, Tbc1d12, Tbc1d13, Tbc1d14, Tbc1d15, Tbc1d16, Tbc1d17, Tbc1d2, Tbc1d20, Tbc1d21, Tbc1d22a, Tbc1d25, Tbc1d2b, Tbc1d30, Tbc1d4, Tbc1d5, Tbc1d7, Tbc1d8,
Tbc1d8b, Tbc1d9, Tbc1d9b, Tbcd, Tbck, Tgm2, Thg1l, Thy1, Tiam1, Tiam2, Tns3, Trappc1, Trappc10, Trappc3, Trappc3l, Trappc4, Trappc9, Trio, Tsc2, Tsfm, Usp6nl, Vav1, Vav2, Vav3, Vps9d1,
Wdr41
